Organism: Canis lupus familiaris
Source: Gene Ontology annotations
Aspect: biological process
Evidence codes: IEA electronic annotation

Genes annotated directly: involved in, IEA (4):
- METTL14 (methyltransferase 14, N6-adenosine-methyltransferase non-catalytic subunit)
- METTL3 (methyltransferase 3, N6-adenosine-methyltransferase complex catalytic subunit)
- METTL4 (methyltransferase 4, N6-adenosine)
- PARN (poly(A)-specific ribonuclease)

Further genes annotated to more specific terms (119):
A0A8I3PDC8, A0A8I3RTP6, ADARB2, AGO2, ALKBH5, ANGEL2, AXIN2, BOLL, CARHSP1, CNOT1, CNOT3, CNOT4, CNOT6, CNOT7, CNOT9, CPEB3, CSDC2, CSDE1, DAZL, DCP1A, DCP1B, DCP2, DCPS, DDX49, DHX36,
DHX9, DIS3L2, DKC1, DND1, E2F1, EIF4ENIF1, ELAVL1, ELAVL4, FASTK, FASTKD1, FASTKD2, FASTKD3, FASTKD4, FASTKD5, FBLL1, FMR1, FXR1, FXR2, GDNF, HELZ, HNRNPD, IGF2BP1, IGF2BP3, IKBKE, KHNYN,
KHSRP, LARP1, LARP1B, LOC100683619, LOC119865722, LOC480466, LSM1, MEIOC, METTL16, MYD88, NAF1, NANOS1, NANOS2, NANOS3, NOCT, NRDE2, NYNRIN, PAN2, PAN3, PATL1, PATL2, PDE12, PIWIL2, PLEKHN1, PNLDC1,
PNPT1, PRRC2A, PUM1, PUM2, QKI, RBM24, RBM33, RBM47, RC3H1, RC3H2, RIDA, RNH1, SAMD4A, SAMD4B, SYNCRIP, TENT4A, TENT4B, TENT5A, TENT5B, TENT5C, TENT5D, THRAP3, TNRC6B, TNRC6C, TOB1,
TRAF2, TRAF3IP2, TRAF5, TRDMT1, TRIM71, TUT1, TUT4, TUT7, UPF1, VIP, YTHDF2, YTHDF3, ZC3H12A, ZC3H12D, ZC3H14, ZCCHC17, ZFP36, ZFP36L1, ZFP36L2

GO term: regulation of RNA stability
Any process that modulates the propensity of RNA molecules to degradation. Includes processes that both stabilize and destabilize RNAs.
Identifier: GO:0043487
Parent terms: is a regulation of catabolic process; is a post-transcriptional regulation of gene expression; is a regulation of RNA metabolic process; is a regulation of biological quality
Regulates: regulates RNA catabolic process
Child terms with annotated genes: regulation of tRNA stability (2); regulation of mRNA stability (113); RNA stabilization (51); regulation of rRNA stability (1); RNA destabilization (54)
